9+2 motile cilium
Drosophila melanogaster, Gene Ontology annotations

A motile cilium where the axoneme has a ring of nine outer microtubule doublets plus two central microtubules (and is therefore called a 9+2 axoneme).

Identifier: GO:0097729
Synonyms: motile 9+2 cilium
Parent terms: is a motile cilium
Child terms with annotated genes: sperm flagellum (34)
Aspect: cellular component
Evidence codes: IBA biological aspect of ancestor; IEA electronic annotation

Genes annotated directly (5):
- CG3339 (uncharacterized protein): is active in, IBA | located in, IEA
- Dhc1 (Dynein heavy chain 1): is active in, IBA | located in, IEA
- Dhc98D (Dynein heavy chain at 89D): is active in, IBA | located in, IEA
- kl-2 (male fertility factor kl2): located in, IEA
- kl-3 (male fertility factor kl3): located in, IEA

Genes annotated directly: is active in, IBA (6):
- Dhc36C (Dynein heavy chain at 36C)
- Dhc62B (Dynein heavy chain at 62B)
- Dnah3 (dynein, axonemal, heavy chain 3)
- btv (beethoven)
- Dhc93AB (Dynein heavy chain at 93AB)
- Dhc16F (Dynein heavy chain at 16F)

Further genes annotated to more specific terms (27):
Sdic2, mmm, Bug22, Kpc1, CG30268, Mst98Cb, CG17118, sac, TTLL3A, TTLL3B, Pkd2, CG7131, Rae1, gdrd, Sdic4, Sdb, djl, CG30275, Mst87F, Sdic1, CG14325, Mst77F, Kpc2, Rsph3, Hydr2,
Rsbp15, Mst98Ca
